Organism: Rattus norvegicus
Source: Gene Ontology annotations
Aspect: molecular function
Evidence codes: IDA direct assay; ISO sequence orthology; ISS sequence or structural similarity

Genes annotated directly (1):
- Slc38a5 (solute carrier family 38, member 5): enables, IDA PMID:11698233; IDA PMID:15218073; IDA PMID:16629640; IDA PMID:22821889; 2 more

GO term: neutral amino acid, sodium:proton antiporter activity
Enables the transfer of a solute or solutes from one side of a membrane to the other according to the reaction: H+(in) + amino acid(out) + Na+(out) = H+(out) + amino acid(in) + Na+(in).
Identifier: GO:0140893
Synonyms: amino acid-coupled Na+/H+ exchanger activity
Parent terms: is a sodium:proton antiporter activity
